Therapeutic Target Database, literature-reported target

Drugs by highest clinical status
Investigative: 2-APB (activator)

Function: Essential ion channel and serine/threonine-protein kinase. Crucial for magnesium homeostasis. Has an important role in epithelial magnesium transport and in the active magnesium absorption in the gut and kidney. Isoforms of the type M6-kinase lack the ion channel region.
EC number: EC 2.7.11.1
Class: Transient receptor potential catioin channel
Synonyms: Transient receptor potential cation channel subfamily M member 6; Melastatin-related TRP cation channel 6; Channel kinase 2; CHAK2
Gene: TRPM6
Target: Long transient receptor potential channel 6 (TRPM6)
